Organism: Mus musculus
Source: Gene Ontology annotations (part 1 of 2)
Aspect: cellular component
Evidence codes: EXP inferred from experiment; IBA biological aspect of ancestor; IC inferred by curator; IDA direct assay; IEA electronic annotation; IEP expression pattern; IGI genetic interaction; IMP mutant phenotype; ISA sequence alignment; ISM sequence model; ISO sequence orthology; ISS sequence or structural similarity; NAS non-traceable author statement; TAS traceable author statement

Genes annotated directly (382):
- Agpat2: is active in, IDA PMID:16449762 | located in, TAS; ISS; IEA; ISO
- Dolpp1: is active in, IBA | located in, IDA PMID:12198133; IEA
- Vkorc1l1: is active in, IDA PMID:23928358 | located in, ISS; IEA; ISO
- Lrba: located in, EXP PMID:11254716; IEA
- Sptlc1: located in, IDA PMID:26301690; IEA; ISO
- Tmem38b: located in, IDA (part of brain) PMID:17611541; IEA
- Atl3: located in, EXP PMID:32075961; IEA; ISO
- Dcstamp: is active in, IBA | located in, IDA PMID:15601667; IDA PMID:18653699; ISS; IEA; 1 more
- Mest: located in, IDA PMID:29058774; IEA
- Aadac: is active in, IBA | located in, IDA PMID:19654421; ISS; IEA; ISO
- Msmo1: is active in, IBA; ISO PMID:8663358 | located in, ISS; IEA
- Rdh16: is active in, IBA | located in, EXP PMID:11279029; IDA PMID:15355969; EXP PMID:16223484; IEA; 1 more
- Cds1: is active in, IBA | located in, EXP PMID:16023307; IEA; ISO
- Arxes2: located in, EXP PMID:21177646; IEA
- Atg14: located in, EXP PMID:20639694; IEA; ISO
- Mmgt1: located in, NAS PMID:29242231; ISS; IEA; ISO
- Ebp: is active in, IDA PMID:12760743; IEA; ISO | located in, ISS; IEA; ISM PMID:8798407
- Kcnk16: located in, IDA PMID:28928238; IEA; ISO
- Myrf: is active in, IBA | located in, EXP PMID:23966833; IDA PMID:30249802; IEA; ISO
- Edem1: located in, IDA PMID:11375934; IEA
- Emc3: located in, NAS PMID:29242231; ISS; IEA; ISO
- Tmed2: located in, IDA (part of chorion ectoderm) PMID:30236446; ISS; IEA; ISO
- Alg11: is active in, ISS; IBA; IEA; ISO | located in, ISS; IEA
- Abcd4: located in, IDA PMID:19010322; ISS; IEA; ISO
- Jph3: is active in, IBA | located in, IDA PMID:16809425; IEA
- Tmem258: is active in, IBA | located in, NAS PMID:31831667
- Gdpd3: is active in, IBA | located in, IDA PMID:25528375; TAS; IEA
- Ern2: located in, EXP PMID:9755171; IEA; ISO
- Selenok: is active in, IBA | located in, IDA (part of lymph node) PMID:21220695; ISO; IEA
- Rab10: located in, EXP PMID:20576682; ISS; IEA; ISO
- Rnf133: is active in, IBA | located in, IDA PMID:18574499; EXP PMID:35831855; IEA; ISO
- Atl1: located in, EXP PMID:24668814; ISS; IEA; ISO
- Icmt: is active in, ISO PMID:19158273 | located in, ISS; IEA; ISO
- Klhl41: located in, IDA PMID:24268659; IEA; ISO
- Ggcx: is active in, IEA; ISO | located in, IEA
- Zfand2b: located in, EXP PMID:18467495; IEA
- Gramd1a: is active in, IBA | located in, IDA PMID:30220461; ISS; IEA; ISO
- Cyp4a12a: located in, EXP PMID:17112342; IEA; ISO
- Pcyt1a: is active in, IEA; ISO | located in, IDA (part of glycogen accumulating cell; part of lung) PMID:15169678; ISS; IEA
- Canx (calnexin): is active in, IBA | located in, ISO; ISS; IEA; ISO PMID:20531390
- Reep6: located in, IDA PMID:24098485; EXP PMID:28475715; IEA; ISO
- Ost4: located in, NAS PMID:31831667; IEA
- Elovl3: is active in, IBA | located in, TAS; IEA; ISO
- Creb3l1: located in, TAS PMID:15665855; EXP PMID:19767743; TAS; IEA; 1 more
- Arln: is active in, IDA PMID:27923914 | located in, IEA
- Peds1: is active in, IBA | located in, IDA PMID:32209662; ISS; IEA; ISO
- Dhcr24: is active in, ISO PMID:30535733 | located in, ISS; IEA; ISO
- Elovl4: is active in, IBA | located in, EXP PMID:23509295; EXP PMID:24569140; TAS; ISS; 2 more
- Bok (BCL2-related ovarian killer): located in, IDA PMID:23429263; IDA PMID:26949185; IEA; ISO
- Ptdss1: located in, IDA PMID:10938271; IEA
- Stt3b: located in, NAS PMID:31831667; ISS; IEA
- Ptdss2: located in, IDA PMID:10938271; IEA
- Gimap3: located in, EXP PMID:25808953; IEA
- Mgat4d: located in, EXP PMID:20805325; IEA
- Cyp4a12b (cytochrome P450, family 4, subfamily a, polypeptide 12B): located in, EXP PMID:17112342; IEA; ISO
- Pomk: is active in, IDA PMID:23929950; IBA | located in, IDA (part of liver) PMID:23929950; IEA
- Rtn4 (reticulon 4): is active in, IBA | located in, EXP PMID:25917084; EXP PMID:27786289; EXP PMID:32075961; IDA PMID:27786289; 5 more
- Rab21: located in, EXP PMID:16754960; IEA; ISO
- Smpd4: located in, EXP PMID:25180167; IEA; ISO
- Pld3: located in, TAS; ISS; IEA; ISO
- Tmem98 (transmembrane protein 98): located in, IDA PMID:30249802; IEA
- Cd4: located in, IDA PMID:16223484
- Bcl2: is active in, ISS; IEA; ISO | located in, IDA (part of fibroblast) PMID:15613488; IEA
- Ormdl2: located in, IEA; ISS
- Pigb (phosphatidylinositol glycan anchor biosynthesis, class B): is active in, IBA | located in, IDA PMID:8861954; ISS; IEA; ISO
- Sting1: is active in, IDA PMID:37832545; IBA; ISO | located in, IDA PMID:19776740; IDA PMID:27324217; EXP PMID:31346090; ISS; 2 more
- Tmem50b: located in, EXP PMID:18541381; IEA
- Sec22b (SEC22 homolog B, vesicle trafficking protein): is active in, IBA | located in, IDA PMID:9094723; ISS; IEA; ISO
- Tunar: located in, EXP PMID:35036403; IEA; ISO
- Nus1: is active in, IBA | located in, ISO; ISS; IEA
- Cspg5: located in, EXP PMID:10617623; IEA
- Psenen: located in, EXP PMID:12522139; NAS PMID:15274632; IEA; ISO
- Elovl6: is active in, IBA | located in, IDA PMID:11567032; EXP PMID:12084938; IEA; ISO
- Tmem178: is active in, IBA | located in, IDA PMID:26644563; IEA
- Stard3: colocalizes with, ISS; IBA; IEA; ISO
- Ktn1 (kinectin 1): located in, EXP PMID:15316074; IEA
- Moxd1: located in, IEA; ISO | part of, IEA
- Sec62: is active in, IBA; IEA | located in, IEA
- Gimap1: located in, EXP PMID:11814688; EXP PMID:21487483; IEA
- Yipf5: located in, EXP PMID:15254263; IEA; ISO
- Ufl1: is active in, ISS; IBA; ISO | located in, EXP PMID:37795761; ISS; IEA; ISO; 1 more
- Awat2: is active in, IBA | located in, IDA PMID:15220349; IEA
- Lpcat2: located in, EXP PMID:17182612; ISS; IEA; ISO
- Soat1: is active in, IBA; ISO | located in, EXP PMID:11071899; IEA; ISO
- Cyp2c50: located in, EXP PMID:15102943; IEA; ISO
- Retsat (retinol saturase (all trans retinol 13,14 reductase)): is active in, IDA PMID:15358783; IBA | located in, IDA PMID:15358783; EXP PMID:19139408; TAS; IEA
- Fmn2: is active in, IBA | located in, IDA PMID:23439682
- Dgat1 (diacylglycerol O-acyltransferase 1): is active in, IDA PMID:19049983; IBA | located in, IMP PMID:18252207; EXP PMID:20876538; IEA
- Acer1: located in, EXP PMID:12783875; IEA; ISO
- Otof: located in, EXP PMID:18772196; IEA
- Herpud1: is active in, IBA | located in, IDA PMID:10922362; IEA; ISO
- Cers2: located in, EXP PMID:15823095; IEA; ISO
- Preb: is active in, ISS; IBA; ISO | located in, ISS; IEA
- Iigp1: is active in, IBA | located in, IDA PMID:15294976; IEA
- Atp6ap2: located in, EXP PMID:26376863; IEA; ISO
- Marchf1: located in, IDA PMID:19880452
- Atp13a4 (ATPase type 13A4): is active in, IBA | located in, IDA PMID:19731010
- Tmem68: is active in, ISS; IEA; ISO | located in, EXP PMID:36768334; IEA
- Nsdhl: is active in, IDA PMID:14506130 | located in, IEA; ISO
- Elovl2 (ELOVL fatty acid elongase 2): is active in, IBA; ISO PMID:38725284 | located in, IEA; ISO
- H13 (histocompatibility 13): located in, IDA PMID:12972007; EXP PMID:16730383; IEA; ISO
- Agpat4: located in, EXP PMID:24333445; IEA
- Sar1b: located in, EXP PMID:11422940; IEA; ISO
- Atf6b: located in, NAS PMID:14559994; ISS; IEA; ISO
- Agmo: is active in, IDA PMID:20643956; IBA | located in, IEA; ISO
- Hspa5: located in, IDA PMID:22589549; IEA; ISO
- Cers6: located in, EXP PMID:15823095; IEA
- Pign: is active in, IDA PMID:10574991; IBA | located in, IEA
- Emc7: located in, NAS PMID:29242231; ISS; IEA; ISO
- Dpagt1 (dolichyl-phosphate N-acetylglucosaminephosphotransferase 1): located in, TAS PMID:1323278; ISS; IEA
- Eif2ak3: located in, IDA PMID:9930704; TAS; IEA
- Tmem67: located in, IDA PMID:19815549; IEA; ISO
- Lmbr1l: located in, IDA PMID:31073040; IEA; ISO
- Rpn1 (ribophorin I): located in, NAS PMID:31831667; IDA PMID:9930704; ISS; IEA
- Jph1: is active in, IBA | located in, IDA PMID:10949023; IEA
- Tmem41b: is active in, IBA; ISO | located in, EXP PMID:30352685; ISS; IEA; ISO
- Dpy19l1: is active in, IBA | located in, IDA PMID:27959946; IEA
- Izumo1: located in, IDA PMID:35960805
- Yif1b: is active in, IBA | located in, EXP PMID:33103737; IEA; ISO
- Pomt2: located in, ISS; IEA; ISO | is active in, IDA PMID:18490429
- Emc2: located in, NAS PMID:29242231; ISS; IEA; ISO
- Gpat3 (glycerol-3-phosphate acyltransferase 3): located in, EXP PMID:17170135; ISS; IEA; ISO
- Mia2: is active in, IBA | located in, EXP PMID:21807889; IEA; ISO
- Map3k7: is active in, ISO
- Ddost: located in, NAS PMID:31831667; IEA; ISS
- Rnf183: is active in, IBA | located in, IDA PMID:29300766; ISS; IEA; ISO
- Ubiad1: is active in, IDA PMID:25127365 | located in, ISS; IEA; ISO
- Aph1a: located in, NAS PMID:15274632; ISS; IEA; ISO
- Sqle: is active in, IEA; ISO | located in, ISS; IEA
- Magt1: located in, NAS PMID:31831667; IEA; ISO
- Krtcap2: located in, NAS PMID:31831667; ISS; IEA; ISO
- Srd5a2: is active in, ISO PMID:29082129 | located in, IEA
- Lman1: is active in, IBA; IEA; ISO | located in, IEA
- Trpm1: located in, EXP PMID:30027108; IEA; ISO
- Adig (adipogenin): is active in, IDA PMID:41196993 | located in, IEA
- Bscl2: is active in, IBA | located in, EXP PMID:19574402; ISS; IEA; ISO
- Vamp7: located in, IEA; ISO; ISS PMID:16495485
- Pnldc1: located in, EXP PMID:27515512; IEA; ISO
- Cers4: located in, EXP PMID:12912983; IEA
- Degs2 (delta 4-desaturase, sphingolipid 2): located in, EXP PMID:16571104; IEA
- Dhdds: is active in, ISO | located in, ISS; IEA
- Smim48: located in, IDA PMID:16720340; IEA
- Hsd3b1: is active in, IDA PMID:10671188; IDA PMID:19042983; ISO PMID:22654799 | located in, IEA; ISO
- Shh: is active in, ISO | located in, ISS; IEA
- Mfsd2a: located in, EXP PMID:18694395; IEA
- Pkd2: located in, EXP PMID:11854751; EXP PMID:25405894; IEA; ISO
- Emc9: located in, NAS PMID:29242231; ISS; IEA
- Cyp17a1: is active in, IDA PMID:15169901; IDA PMID:26819663 | located in, ISS; IEA
- Selenon: is active in, IBA | located in, ISO; ISS; IEA
- Gramd1c: is active in, IBA | located in, IDA PMID:30220461; IEA
- Panx2: located in, EXP PMID:20529862; IEA
- Mia3: is active in, IBA | located in, IDA (part of chondrocyte) PMID:21606205; ISS; IEA; ISO
- Rnf145: located in, EXP PMID:26194095; EXP PMID:29068315; EXP PMID:29374057; IEA
- Mboat2: located in, IDA PMID:18287005; IEA
- Slc8a3: located in, IDA PMID:24101730; IEA; ISO
- Sec23a: located in, TAS; ISS; IEA; ISO
- Mboat4: is active in, IBA | located in, IDA PMID:18267071; EXP PMID:24045953; IEA
- Ext1: located in, IDA PMID:9620772; EXP PMID:9703997; IEA; ISO
- Fitm1: is active in, IBA | located in, IDA PMID:18160536; IDA PMID:20520733; EXP PMID:22106267; IEA
- Gdpd1: is active in, IBA | located in, TAS
- Pomgnt2: is active in, ISO PMID:23929950 | located in, ISS; IEA; ISO
- Emc4: located in, NAS PMID:29242231; ISS; IEA; ISO
- Rpn2: located in, NAS PMID:31831667; IEA
- Slc36a2: located in, IDA PMID:14600155; IEA
- Spcs1: located in, ISS; IEA; ISO; ISS PMID:8632014
- Sln: is active in, IDA PMID:27923914 | located in, IEA
- Soat2: is active in, IBA | located in, EXP PMID:11071899; IEA; ISO
- Rdh5: is active in, IBA | located in, EXP PMID:10739682; EXP PMID:11279029; ISS; IEA; 1 more
- Yipf7 (Yip1 domain family, member 7): located in, EXP PMID:11489904; IEA
- Sigmar1: located in, EXP PMID:12730355; IEA; ISO
- Ero1a: is active in, IBA | located in, ISS; IEA; ISO PMID:10671517
- Pomt1: is active in, IDA PMID:18490429 | located in, ISS; IEA; ISO
- Emc10: located in, NAS PMID:29242231; ISS; IEA; ISO
- Panx3: located in, IDA PMID:21690309; IEA
- Gosr2 (golgi SNAP receptor complex member 2): is active in, IBA | located in, IDA PMID:9094723; ISS; IEA; ISO
- Dhcr7: is active in, IBA; ISO PMID:34098080 | located in, ISS; IEA
- Cyp21a1: is active in, IDA PMID:10671188; IDA PMID:24580729; ISO | located in, ISS; IEA
- Pigo: is active in, IBA | located in, IDA PMID:10781593; TAS; IEA
- Alg8: is active in, ISS; IBA; IEA; ISO | located in, ISS; IEA
- Gnai3: colocalizes with, IEA; ISO
- Vrk2: located in, EXP PMID:31142202; ISS; IEA; ISO
- Irag2: is active in, IBA | located in, IDA PMID:20071408; IDA (part of B cell) PMID:8021504; IEA; ISO
- Mogat2: is active in, IBA; ISO PMID:19049983 | located in, IEA
- Osbpl3 (oxysterol binding protein-like 3): located in, EXP PMID:30028970; IEA
- Rnf144a: is active in, IEA; ISO
- Mbtps1: located in, TAS; ISS; IEA; ISO
- Cyb561d2 (cytochrome b-561 domain containing 2): is active in, IBA | located in, EXP PMID:17938141; IEA
- Cyp46a1: located in, IDA PMID:18241055; IEA
- Arhgap32 (Rho GTPase activating protein 32): located in, EXP PMID:17663722; IEA
- Slc35d3: located in, EXP PMID:24550737; IEA
- Gramd1b: is active in, IBA; ISO | located in, IDA PMID:30220461; IEA; ISO
- Atp13a1 (ATPase type 13A1): is active in, IBA | located in, IDA PMID:29505581; IEA; ISO
- Rhbdf2: is active in, IBA | located in, IDA PMID:21439629; IEA
- Rft1 (RFT1 homolog): is active in, IBA; IEA; ISO | located in, ISS; IEA
- Srd5a1: is active in, ISO PMID:29082129 | located in, IEA
- Bnip3: is active in, IBA; IEA; ISO
- Acsl4 (acyl-CoA synthetase long-chain family member 4): is active in, ISO PMID:15683247 | located in, ISS; IEA; ISO
- Nrros: located in, EXP PMID:24739962; IEA; ISO
- Rtcb: located in, IDA PMID:25087875
- Dad1 (defender against cell death 1): located in, NAS PMID:31831667; IEA
- Ubqln4: located in, IDA PMID:11162551
- Serac1: located in, IDA PMID:35235340
- Aqp11: located in, EXP PMID:16107722; EXP PMID:21118806; EXP PMID:24854278; IEA; 1 more
- Saysd1: located in, EXP PMID:37419030; IEA; ISO
- Jph2 (junctophilin 2): is active in, IBA | located in, EXP PMID:10949023; IEA
- Lnpk (lunapark, ER junction formation factor): located in, ISO; ISS; IEA
- Trpc2: located in, IDA PMID:10998353
- Atp2a2: located in, EXP PMID:23395171; EXP PMID:32973183; IEA; ISO | is active in, IDA PMID:27923914
- Frey1 (Frey regulator of sperm-oocyte fusion 1): is active in, IBA | located in, IDA (part of spermatid) PMID:35960805; IEA
- Emc8 (ER membrane protein complex subunit 8): located in, NAS PMID:29242231; ISS; IEA; ISO
- Clstn3: located in, EXP PMID:12498782; EXP PMID:31043739; EXP PMID:36477540; IEA | is active in, IDA PMID:36477540
- Hsd17b12: is active in, IDA PMID:12482854 | located in, ISS; IEA; ISO
- Fads1: is active in, IDA PMID:19351970; ISO PMID:6207773 | located in, ISS; IEA
- Rdh11: located in, EXP PMID:12807874; IEA; ISO
- Clstn2: located in, EXP PMID:12498782; IEA
- Elovl5: is active in, IDA PMID:18838740; IMP PMID:18838740; IBA | located in, TAS; IEA; ISO
- Selenoi (selenoprotein I): is active in, IBA; IEA; ISO | located in, ISS; IEA
- Cideb: is active in, IDA PMID:19187774 | located in, EXP PMID:23297397; IEA
- Arl6ip5: located in, EXP PMID:12438930; IEA; ISO
- Rab44: located in, IDA PMID:33641252; IEA
- Sgpl1: located in, EXP PMID:15522238; EXP PMID:28165339; IEA; ISO
- Pofut3 (protein O-fucosyltransferase 3): is active in, ISO PMID:39775168 | located in, ISS; IEA; ISO
- Tspo2: located in, EXP PMID:19729679; IEA; ISO
- Ostc: located in, NAS PMID:31831667; ISO
- Tmprss3: located in, IEA; ISO; ISO PMID:12393794
- Gramd4: located in, EXP PMID:25917084; IEA
- Lmf1: is active in, IBA | located in, IDA PMID:17994020; IEA
- Stt3a: located in, EXP PMID:15781470; NAS PMID:31831667; IEA
- Emc1: located in, NAS PMID:29242231; ISS; IEA; ISO
- Slc26a9: is active in, ISS; ISO
- Tmem63b: located in, EXP PMID:36496074; IEA | is active in, IDA PMID:36496074
- Atf6: located in, EXP PMID:22682248; IEA; ISO
- Erln: is active in, IDA PMID:27923914 | located in, IEA
- Ptges: located in, IDA PMID:14566340
- Trim59: located in, EXP PMID:22588174; IEA; ISO
- Lpin1: is active in, IDA PMID:17105729; IDA PMID:20660155 | located in, TAS; ISS; IEA; ISO
- Amfr: is active in, ISO | located in, EXP PMID:16987818; ISS; IEA; ISO
- Rhbdd1: located in, IDA PMID:22795130; IEA
- Cers3: located in, EXP PMID:22038835; IEA
- Tlcd3b: located in, EXP PMID:23275342; IEA
- Rrbp1: is active in, IBA | located in, IEA; ISS
- Dgat2: is active in, IDA PMID:21680734; IBA; ISO | located in, IDA PMID:21680734; TAS; ISS; IEA; 1 more
- Atg9b (autophagy related 9B): located in, ISS
- Gpat4: located in, NAS PMID:16449762; ISS; IEA; ISO
- Cyp1b1: located in, EXP PMID:23692925; IEA
- Zfyve27: located in, EXP PMID:24668814; ISS; IEA; ISO
- Lpcat3: located in, IDA PMID:18287005; ISS; IEA; ISO
- Fxyd3: located in, IDA PMID:15743908
- Ext2: located in, IC PMID:10639137; ISS; IEA; ISO
- Agpat3: located in, EXP PMID:19114731; ISS; IEA; ISO
- Ckap4: located in, EXP PMID:32075961; IEA; ISO
- Anks4b: located in, IDA PMID:22589549
- Slc51a: is active in, IBA | located in, IDA PMID:17650074; IDA PMID:22535958
- Tlr9: located in, EXP PMID:18305481; EXP PMID:31408613; IEA; ISO
- Ncstn: located in, NAS PMID:15274632
- Hhat: is active in, IDA PMID:25488661; IEA; ISO | located in, EXP PMID:15075292; IEA
- Trex1: is active in, ISO | located in, EXP PMID:18724932; IEA; ISO
- Dmpk: located in, IDA PMID:15684391; IEA
- Pigg: is active in, IBA | located in, ISO
- Slc37a4: is active in, IGI with UniProtKB:Q6P1M0 PMID:17006547 | located in, ISO
- Acsl1: is active in, IDA PMID:33152322 | located in, ISS; IEA; ISO
- Hsd3b6: is active in, IDA PMID:20023637 | located in, IEA; ISO
- Ptgs2: located in, EXP PMID:9545330; IEA; ISO
- Scap: is active in, IBA | located in, IDA PMID:12242332; IEA; ISS; ISO
- Cyp2c54: located in, EXP PMID:15102943; IEA
- Atxn3: colocalizes with, IEA; ISO
- Ildr2: located in, EXP PMID:23826244; IEA
- Pemt: located in, IDA PMID:12072432; IEA
- Fzd9: located in, ISS
- Ube2j1: is active in, IEA; ISO | located in, EXP PMID:35831855; IEA; ISO
- Tmem119: located in, EXP PMID:21239498; IEA
- Sc5d: is active in, IDA PMID:30535733; ISS; IBA; ISO; 1 more | located in, ISS; IEA
- Syvn1: located in, EXP PMID:29907570; IEA; ISO
- Rdh19: is active in, IBA | located in, ISO
- Tab1: is active in, IEA; ISO | located in, EXP PMID:37832545; IEA
- Dtnbp1: located in, IDA PMID:16980328
- Creb3l3: located in, TAS; ISS; IEA
- Cers5: located in, EXP PMID:12912983; IEA
- B3glct: is active in, IMP PMID:33909046 | located in, ISS; IEA; ISO
- Nat8l: located in, IDA PMID:19807691; IEA
- Mtdh: located in, IDA PMID:19433866; IEA
- Osbpl6: located in, EXP PMID:14593528; EXP PMID:30028970; IEA; ISO
- Plaat3: located in, EXP PMID:33854238; IEA
- Pln: is active in, IDA PMID:27923914 | located in, EXP PMID:26816378; IDA (part of spermatid) PMID:30733280; IEA; ISO
- Vapa: is active in, IBA; ISO | located in, IEA; ISS; ISO
- Reep2: is active in, IBA | located in, IDA PMID:24098485
- Eda: located in, IDA PMID:10534613
- Cyp51: is active in, IDA PMID:14630712 | located in, IEA
- Pofut2: is active in, IMP PMID:20637190 | located in, IEA
- Lpcat1: located in, EXP PMID:16704971; IEA; ISO
- Tmem35a: located in, EXP PMID:28445721; IEA; ISO
- Abca17: located in, EXP PMID:15810880; IEA
- Mboat1: located in, IDA PMID:18287005; IEA
- Porcn (porcupine O-acyltransferase): located in, IDA PMID:10866835; EXP PMID:24798332; TAS; IEA
- Pnpla7: located in, EXP PMID:18086666; EXP PMID:22326266; IDA PMID:28887301; TAS; 1 more
- Selenot: is active in, IBA | located in, EXP PMID:23913443; ISS; IEA; ISO
- Itpr3: is active in, IBA; ISO | located in, EXP PMID:15632133; EXP PMID:21030605; IEA; ISO
- Lrat: located in, EXP PMID:28758396; IEA
- B3galnt2: is active in, ISO PMID:23929950
- Cpt1c: is active in, IDA (part of postsynapse) PMID:22539351; IDA (part of postsynapse; part of glutamatergic synapse; part of hippocampal formation) PMID:22539351; IEP (part of postsynapse) PMID:22539351; IEP (part of postsynapse; part of glutamatergic synapse; part of hippocampal formation) PMID:22539351; 3 more | located in, IDA PMID:18192268; EXP PMID:25751282; IEA; ISO
- Cyp2c23: located in, EXP PMID:15084647; IEA; ISO
- Insig1: is active in, IEA; ISO | located in, ISS; IEA
- Abhd12: is active in, IBA | located in, IDA PMID:30237167; IEA; ISO
- Sgpp1: is active in, IBA | located in, EXP PMID:12235122; IEA; ISO
- Mymx: is active in, IBA | located in, IDA PMID:28569745
- Cds2: is active in, IBA | located in, EXP PMID:16023307; IEA; ISO
- Slc71a2: is active in, IBA | located in, IDA PMID:28179877; IEA
- Ern1: is active in, ISO | located in, EXP PMID:11850408; IDA PMID:9755171; IEA; ISO
- Gpsm1: colocalizes with, ISO | located in, IEA
- Tapbp: is active in, ISO | located in, IEA; ISO
- Slc35d1: located in, EXP PMID:17952091; IEA; ISO
- Tmem259: located in, EXP PMID:25977983; IEA
- Ch25h: is active in, IBA | located in, EXP PMID:9852097; IEA
- Pyurf (Pigy upstream reading frame): located in, ISS; ISO; ISA PMID:16162815
- Arxes1: located in, EXP PMID:21177646; IEA
- Stard3nl: colocalizes with, ISS; IBA; IEA; ISO
- Pgap2: is active in, IBA | located in, ISS; ISO
- Get3: is active in, ISO
- Tmem94: is active in, IDA PMID:38513662; IBA; IEA; ISO | located in, IEA
- Frrs1l (ferric-chelate reductase 1 like): is active in, IDA (part of postsynapse) PMID:31604597; IEP (part of postsynapse) PMID:31604597; IMP (part of postsynapse) PMID:31604597
- G6pc2: located in, IEA; ISS PMID:10078553
- Plod3: located in, EXP PMID:16447251; IEA
- Reep1: is active in, IBA | located in, IDA PMID:24098485
- Cept1: is active in, IBA; ISO | located in, IDA PMID:12072432; ISS; IEA
- Scd1: is active in, IDA PMID:16275639; IBA | located in, TAS; IEA; ISO
- Tmem86a: located in, IDA PMID:35835749; IDA PMID:36592658; IEA
- Rnf170: is active in, ISO | located in, IEA
- Gba2: located in, IDA PMID:23250757; IEA
- Rnf26rt: is active in, ISO | located in, IEA; ISO
- Svip: is active in, IBA | located in, ISO
- Cisd2: located in, IDA PMID:19451219; IEA; ISO
- Tap2: is active in, ISO | located in, IEA; ISS; ISO
- Fitm2: is active in, IBA | located in, IDA PMID:18160536; IDA PMID:20520733; EXP PMID:22106267; IEA
- Emc6: located in, NAS PMID:29242231; ISS; IEA; ISO
- Rnf180: is active in, IBA | located in, IDA PMID:18363970; IEA
- Dpy19l3: is active in, IBA | located in, IDA PMID:28202721; IEA; ISO
- Hsd17b7: is active in, IDA PMID:12829805; IBA; ISO | located in, IDA PMID:12829805; IEA; ISO
- Tmem203: located in, EXP PMID:31346090; IEA; ISO
- Tmem33: located in, EXP PMID:31048699; ISS; IEA; ISO
- Tusc3 (tumor suppressor candidate 3): located in, NAS PMID:31831667; IEA
- Dst: located in, IDA PMID:18638474; IEA
- Ric3: located in, EXP PMID:19812337; IEA
- Ddrgk1: is active in, ISS; ISO | located in, EXP PMID:37795761; ISO; ISS; IEA
- Itpr2: is active in, IBA | located in, EXP PMID:15632133; IEA; ISO
- Pdzd8: located in, IDA PMID:29097544; IEA; ISO
- Pigf (phosphatidylinositol glycan anchor biosynthesis, class F): is active in, IBA | located in, IDA PMID:10781593; TAS; IEA
- Srebf1 (sterol regulatory element binding transcription factor 1): located in, EXP PMID:21459323; IEA
- Hsd17b3: is active in, IDA PMID:23183177
- Slc43a1: located in, EXP PMID:17322374; IEA
- Tmem151a: located in, EXP PMID:34518509; ISS; IEA; ISO
- Tram1: is active in, IBA | located in, IDA PMID:21237175; IEA; ISO
- Sik2: is active in, ISO
- Reep5: located in, EXP PMID:24668814; IEA; ISO
- Fzd6: located in, IDA PMID:31073040; IEA
- Fkbp8: located in, IDA (part of fibroblast) PMID:15105374
- Pld4: located in, IDA PMID:21085684; TAS; IEA
- Fads2: is active in, IDA PMID:19351970 | located in, IEA
- Atg9a: located in, IDA PMID:27587839; ISS; IEA; ISO

GO term: endoplasmic reticulum membrane
The lipid bilayer surrounding the endoplasmic reticulum.
Identifier: GO:0005789
Synonyms: ER membrane
Parent terms: is a organelle membrane; part of nuclear outer membrane-endoplasmic reticulum membrane network; part of endoplasmic reticulum subcompartment
Child terms with annotated genes: glycosylphosphatidylinositol-N-acetylglucosaminyltransferase (GPI-GnT) complex (8); ER ubiquitin ligase complex (7); signal peptidase complex (7); oligosaccharyltransferase complex (14); fatty acid elongase complex (2); rough endoplasmic reticulum membrane (29); smooth endoplasmic reticulum membrane (8); dolichyl-phosphate-mannose-protein mannosyltransferase complex (2); SREBP-SCAP-Insig complex (3); sarcoplasmic reticulum membrane (41); VCP-NPL4-UFD1 AAA ATPase complex (9); Derlin-1-VIMP complex (2); Derlin-1 retrotranslocation complex (8); extrinsic component of endoplasmic reticulum membrane (1); GPI-anchor transamidase complex (5); MHC class I peptide loading complex (18); UDP-N-acetylglucosamine transferase complex (9); EMC complex (12); lumenal side of endoplasmic reticulum membrane (37); cytoplasmic side of endoplasmic reticulum membrane (38); endoplasmic reticulum tubular network membrane (5); perinuclear endoplasmic reticulum membrane (3); IRE1-TRAF2-ASK1 complex (4)
